microRNA set: vesicle fusion with vesicle (GO:0061782)
Species: Mus musculus
Database: miEAA, GO Annotations indirect mature

microRNAs (3):
- mmu-miR-223-3p
- mmu-miR-34b-5p
- mmu-miR-758-3p
